Relations of Homo sapiens TPBG in curated interaction databases, through Pathway Commons

TPBG interacts with AURKB (BioGRID) [PMID 31586073]; BUD31 (BioGRID) [PMID 22939629]; CDC5L (BioGRID) [PMID 22939629]; CFTR (IntAct) [PMID 36012204]; CHMP4B (BioGRID) [PMID 31586073]; CIT (BioGRID) [PMID 31586073]; DPP4 (BioGRID) [PMID 34709727]; FAM241A (BioGRID) [PMID 33961781]; FBXO2 (BioGRID) [PMID 33961781]; GIPC1 (IntAct/BioGRID/HPRD) [PMID 11798178]; HNRNPC (BioGRID) [PMID 22939629]; HNRNPU (BioGRID) [PMID 22939629]; HP1BP3 (BioGRID) [PMID 22939629]; NCSTN (BioGRID) [PMID 22939629]; NFIA (BioGRID) [PMID 22939629]; PODXL2 (BioGRID) [PMID 33961781]; PPP1CA (BioGRID) [PMID 22939629]; PRPF6 (BioGRID) [PMID 22939629]; PSIP1 (BioGRID) [PMID 22939629]; RBM14 (BioGRID) [PMID 22939629]; RNF4 (BioGRID) [PMID 29180619]; S100A9 (BioGRID) [PMID 22939629]; SAFB (BioGRID) [PMID 22939629]; SEPTIN2 (BioGRID) [PMID 22939629]; SEPTIN7 (BioGRID) [PMID 22939629].
TPBG interacts with SF3A1 (BioGRID) [PMID 22939629]; SF3B3 (BioGRID) [PMID 22939629]; SF3B6 (BioGRID) [PMID 22939629]; SMU1 (BioGRID) [PMID 22939629]; SNU13 (BioGRID) [PMID 22939629]; SRSF11 (BioGRID) [PMID 22939629]; TRIM67 (BioGRID) [PMID 36215168]; USP39 (BioGRID) [PMID 22939629].